# organonitrogen compound catabolic process

Organism: Homo sapiens
Source: miEAA, miRPathDB GO Biological process mature

microRNAs (27):
hsa-miR-21-5p, hsa-miR-24-3p, hsa-miR-92a-3p, hsa-miR-8089, hsa-miR-4667-5p, hsa-miR-543, hsa-miR-4700-5p, hsa-miR-200c-3p, hsa-miR-27b-3p, hsa-miR-503-5p, hsa-miR-615-3p, hsa-miR-18a-5p, hsa-miR-424-5p, hsa-miR-103a-3p, hsa-miR-574-3p, hsa-miR-497-5p, hsa-miR-195-5p, hsa-miR-27a-3p, hsa-miR-155-5p, hsa-miR-100-5p, hsa-miR-34a-5p, hsa-miR-183-5p, hsa-miR-15a-5p, hsa-miR-199a-5p, hsa-miR-15b-5p,
hsa-miR-16-5p, hsa-miR-125b-5p
